# virus maturation

Organism: Bos taurus
Source: Gene Ontology annotations
Aspect: biological process
Evidence codes: IBA biological aspect of ancestor; IEA electronic annotation

The refolding and structural rearrangements of virion parts to transition from the intermediate virion to the more mature virion. Maturation usually involves proteolysis events and changes in the folding of the virion proteins. Can occur inside the host cell or after release.

Genes annotated directly (2):
- MVB12A (multivesicular body subunit 12A): involved in, IBA; IEA
- MVB12B (multivesicular body subunit 12B): involved in, IEA

Identifier: GO:0019075
Synonyms: viral maturation
Parent terms: is a viral process; part of viral life cycle
